microRNA set: single fertilization (GO:0007338)
Species: Homo sapiens
Database: miEAA, GO Annotations indirect mature

microRNAs (187):
hsa-miR-3689a-3p, hsa-miR-4793-5p, hsa-miR-148b-3p, hsa-miR-4657, hsa-miR-483-3p, hsa-miR-520a-3p, hsa-miR-6515-3p, hsa-miR-378c, hsa-miR-3916, hsa-miR-6127, hsa-miR-3132, hsa-miR-302d-3p, hsa-miR-4671-3p, hsa-miR-1296-5p, hsa-miR-3689c, hsa-miR-376a-2-5p, hsa-miR-4271, hsa-miR-6893-3p, hsa-miR-215-5p, hsa-miR-548s, hsa-miR-5193, hsa-miR-877-3p, hsa-miR-1587, hsa-miR-3978, hsa-miR-890,
hsa-miR-378a-3p, hsa-miR-6785-5p, hsa-miR-6133, hsa-miR-4638-3p, hsa-miR-3935, hsa-miR-4633-3p, hsa-miR-378f, hsa-miR-1301-3p, hsa-miR-29b-3p, hsa-miR-6799-5p, hsa-miR-4699-3p, hsa-miR-3926, hsa-miR-3158-3p, hsa-miR-378h, hsa-miR-3668, hsa-miR-6861-3p, hsa-miR-548bb-3p, hsa-miR-4674, hsa-miR-7159-3p, hsa-miR-5003-3p, hsa-miR-744-5p, hsa-miR-6778-5p, hsa-miR-670-3p, hsa-miR-1229-5p, hsa-miR-3074-5p,
hsa-miR-302a-3p, hsa-miR-4721, hsa-miR-6804-5p, hsa-miR-1238-3p, hsa-miR-422a, hsa-miR-26a-5p, hsa-miR-4295, hsa-miR-7847-3p, hsa-miR-3138, hsa-miR-4470, hsa-miR-196a-5p, hsa-miR-3614-5p, hsa-miR-221-3p, hsa-miR-6873-5p, hsa-miR-378d, hsa-miR-6891-3p, hsa-miR-5684, hsa-miR-659-5p, hsa-miR-301a-3p, hsa-miR-4691-3p, hsa-miR-520b-3p, hsa-miR-518a-5p, hsa-miR-527, hsa-miR-6877-5p, hsa-miR-34a-5p,
hsa-miR-18a-3p, hsa-miR-548d-3p, hsa-miR-4685-5p, hsa-miR-26b-5p, hsa-miR-7152-5p, hsa-miR-4520-3p, hsa-miR-6745, hsa-miR-6760-5p, hsa-miR-192-5p, hsa-miR-378e, hsa-miR-3126-3p, hsa-miR-3157-5p, hsa-miR-660-3p, hsa-miR-877-5p, hsa-miR-302c-3p, hsa-miR-6880-5p, hsa-miR-6130, hsa-miR-520c-3p, hsa-miR-1253, hsa-miR-378b, hsa-miR-4727-3p, hsa-miR-3689b-3p, hsa-miR-4779, hsa-miR-92b-3p, hsa-miR-520g-5p,
hsa-miR-196b-5p, hsa-miR-3936, hsa-miR-3665, hsa-miR-1-3p, hsa-miR-1296-3p, hsa-miR-19a-3p, hsa-miR-520d-3p, hsa-miR-6782-5p, hsa-miR-197-5p, hsa-miR-6500-5p, hsa-miR-363-5p, hsa-miR-608, hsa-miR-3154, hsa-miR-548ac, hsa-miR-432-5p, hsa-miR-4491, hsa-miR-668-3p, hsa-miR-520e-3p, hsa-miR-4482-3p, hsa-miR-6861-5p, hsa-miR-4645-5p, hsa-miR-6716-5p, hsa-miR-6129, hsa-miR-4742-5p, hsa-miR-4487,
hsa-miR-4535, hsa-miR-6883-5p, hsa-miR-1298-3p, hsa-miR-375-3p, hsa-miR-6731-5p, hsa-miR-6077, hsa-miR-19b-3p, hsa-miR-370-3p, hsa-miR-766-5p, hsa-miR-6870-3p, hsa-miR-335-5p, hsa-miR-3125, hsa-miR-130b-3p, hsa-miR-30b-5p, hsa-miR-6780a-5p, hsa-miR-4653-3p, hsa-miR-484, hsa-let-7b-5p, hsa-miR-378i, hsa-miR-4651, hsa-miR-4510, hsa-miR-492, hsa-miR-301b-3p, hsa-miR-1273h-5p, hsa-miR-6779-5p,
hsa-miR-198, hsa-miR-130a-3p, hsa-miR-6072, hsa-miR-6081, hsa-miR-6859-5p, hsa-miR-548h-3p, hsa-miR-7-5p, hsa-miR-6781-5p, hsa-miR-4743-5p, hsa-miR-3190-5p, hsa-miR-3171, hsa-miR-1233-5p, hsa-miR-373-3p, hsa-miR-302b-3p, hsa-miR-302e, hsa-miR-5196-3p, hsa-miR-4728-5p, hsa-miR-576-3p, hsa-miR-548z, hsa-miR-8085, hsa-miR-3666, hsa-miR-3671, hsa-miR-372-3p, hsa-miR-124-3p, hsa-miR-6847-5p,
hsa-miR-4311, hsa-miR-6874-5p, hsa-miR-151a-3p, hsa-miR-149-3p, hsa-miR-3620-5p, hsa-miR-30b-3p, hsa-miR-454-3p, hsa-miR-3160-3p, hsa-miR-589-3p, hsa-miR-7106-5p, hsa-miR-125a-3p, hsa-miR-4673
